# 19749795-Table1

Organism: Homo sapiens
Source: Harmonizome dataset GeneSigDB Published Gene Signatures
Set type: PubMedID
Association: gene-PubMedID associations by PubMedID of publication reporting gene signature
Measurement: association by data aggregation

Genes (24):
CMPK2, CXCL10, IFI27, IFI44, IFI44L, IFIT1, IFIT2, IFITM1, IFITM3, IL1RN, IRF7, ISG20, LAMP3, LY6E, MT2A, MX1, OASL, PARP12, RSAD2, SLC24A1, SP110, TNFSF10, TRIM22, USP18

Study: PMID:19749795
Link: http://genesigdb.org/genesigdb/signaturedetail.jsp?signatureId=19749795-Table1
